Relations of Homo sapiens GNL1 in MSigDB transcription factor motif sets, through Pathway Commons

GNL1 has its expression controlled by ATF2; ATF3; ATF4; CREB1; E4F1; EGR2; EGR3; EGR4; JUN; MEIS1; MYB; MYC; SP1; TCF3; TFAP2A; TFAP2C.